# Autoimmune peripheral neuropathy

Organism: Homo sapiens
Source: Enrichr library Rare Diseases AutoRIF Gene Lists
Set type: genes associated with a disease
Resource: https://amp.pharm.mssm.edu/geneshot/

Genes (105):
MBP, CCR6, CTLA4, POMC, PTGS2, CD1A, NFASC, IL17A, LEPR, FOXP3, IL18, CXCR3, NLRP3, APC, CCL3, CD68, IL6, CD4, FCGR2B, CD19, KY, CCL5, CCR7, NAPB, CASP3,
HLA-DRB1, CXCR4, GLA, CX3CR1, NOS2, GAN, CD28, STAT3, EPO, REN, GAL, PDCD1, TLR2, HP, MIP, CCR5, CASP8, HBA1, MPO, PRKN, CXCL12, SRI, C3, TNF, MSC,
RHOA, CRP, TLE5, TTR, CD2, CNTNAP2, APOE, CA2, CD69, CD1E, VIP, CD1D, NGF, APCS, AIF1, CCR2, AQP4, MOG, TLR4, CD86, PNP, SSB, FAS, LGI1, TLR9,
PMP22, GFAP, CX3CL1, BDNF, AIRE, AGA, TG, MOS, ICOS, CCL2, CD14, CXCL10, ICAM1, CCL4, ADRB2, CXCL9, MAG, IL17C, CD5, TNFSF13B, MUSK, CD40, NF1, SAMHD1, NODAL,
CD80, IL10, ITGA4, MARCO, MPZ
